Gene set: feeding difficulties
Species: Homo sapiens
Database: Harmonizome dataset HPO Gene-Disease Associations
Description: Impaired ability to eat related to problems gathering food and getting ready to suck, chew, or swallow it. (Human Phenotype Ontology, HP_0011968)
Link: http://compbio.charite.de/hpoweb/showterm?id=HP:0011968
Set type: phenotype
Association: gene-phenotype associations by mapping disease genes to disease phenotypes
Measurement: association by data aggregation

Genes (334):
MMACHC EDN3 KDM6A ELP1 TPM2 ORC4 HIRA BCOR BCS1L IFT172 IDH2 RAPSN ASCL1 NDUFA1 COL1A1 SOS1 OCRL KCNAB2 ARID1A TPM3 SUCLA2 UBE3B NDUFS3 TTC21B VRK1
SMARCB1 CLCF1 MT-ND6 GP1BB GMPPA PAX8 PEX16 MTR MT-CO3 TSEN54 HLA-B MECP2 GALT COL6A2 MT-ND4 TGFB1 MT-ND1 DHCR7 MOCS1 HBB ARID1B FERMT1 CHRNA1 CC2D2A RPGRIP1L
PTPN11 SCN4A DBT GABRD COL6A3 RYR1 CLEC7A PCCA BCKDHA ANKRD11 OFD1 EFTUD2 PEX10 ECM1 PEX3 NR3C2 NRAS FTL CRLF1 PQBP1 NDUFS2 IRF5 CCN2 SELENON HSPD1
MRPS16 COL6A1 A2ML1 HRAS ACTA1 STT3B ALG11 SARS2 SDHD SDHB MOCS2 GFM1 STAC3 ITGB4 NDUFB9 ABCD4 IFIH1 MED12 MYH8 PEX12 MT-TL1 PTCH1 DPYS TBX1 UFD1
APP PLA2G6 IDH1 PNPO BDNF SLC6A8 AQP2 COG4 MT-CO1 CHRNB1 MUSK NEB CHRNE EIF4A3 MBD5 POMK CREBBP NDUFA11 DDC ADNP TMCO1 MCCC1 PEX1 BIN1 LAMA2
FARS2 LRP5 NDUFS1 NDUFAF5 MED17 SCNN1A WFS1 NDN NDUFAF3 KRT5 CHRND MT-TF BRAF ATP6V0A2 NDUFS4 PTS CDC6 NDUFAF2 HADH KAT6B PDSS2 MT-CO2 GBA1 DLD IL17RA
SLC6A3 CA12 MT-TS2 SDHA COLQ CHD7 CAVIN1 KMT2D ZC4H2 SLC52A3 CDKL5 FAT4 ERLIN2 ALS2 ORC1 MT-TS1 SLC52A2 NDUFAF1 BCKDHB PRKCSH SMARCE1 DHFR CASK ACTB COL7A1
ST3GAL5 PANK2 DCHS1 RMND1 TMEM67 EXOSC3 SEC63 CISD2 MT-ND5 RNASEH2A NF1 PEX5 KRAS NFU1 FLNA CPT2 RAF1 MAGEL2 CLDN16 HDAC8 LIAS LBR KIT MRPL3 SCO2
MT-TQ LYRM4 RET CCR6 SNIP1 PSAT1 PEX2 PDGFRA ACADS DYNC2I1 KCNK9 STAT1 SOX11 COQ9 CARD9 TRAF3IP2 CYP11B2 PEX19 DNM1L GCDH NDUFV1 BUB1B DPM2 ARVCF RPS6KA3
CHAT TRMU MMUT MOGS SMARCA4 NDUFV2 DGUOK IFT140 MMP1 PEX13 AVPR2 SLC25A1 ASPA MMAA SDHC PSAP FOXRED1 FKRP GDNF PEX26 HLA-DRB1 SLC16A2 LIFR SLC46A1 LMNB1
BTD PUF60 WNK1 RAB3GAP2 COMT SMC3 TREX1 KIAA0319L ASXL1 CASR NDUFB3 KRT14 NDUFS6 PEX11B NDUFAF4 MMAB RIT1 WDR19 STT3A MT-TW INSR MAP2K2 MT-TH SLC9A6 PHOX2B
DYNC2H1 LMBRD1 PCCB UBE3A SKI ASNS SERAC1 ATP7A ORC6 ARX CDT1 DYNC2I2 ATRX NALCN HSPG2 GSC MTO1 RRM2B NECAP1 HLCS TSFM SUCLG1 RHBDF2 FMR1 ASL
PEX14 PEX6 SH3BP2 HSD17B4 DST CPT1A B3GLCT IFT80 RARS2 TSPYL1 SNX10 PMM2 GMPPB SEMA3E IL17F NRXN1 CTCF GNAQ SCNN1B ABCD3 INPP5E VPS13B NUBPL SCNN1G CAV1
SAMHD1 SNRPN SHANK3 CNTN1 SMPD1 PLEC PRDM16 KANSL1 DMPK
